intermediate filament cytoskeleton
Homo sapiens, Harmonizome dataset COMPARTMENTS Text-mining Protein Localization Evidence Scores

Cytoskeletal structure made from intermediate filaments, typically organized in the cytosol as an extended system that stretches from the nuclear envelope to the plasma membrane. Some intermediate filaments run parallel to the cell surface, while others traverse the cytosol; together they form an internal framework that helps support the shape and resilience of the cell. (Gene Ontology, GO_0045111)

Set type: cellular component
Association: protein-cellular component associations from automated text-mining of biomedical literature
Measurement: association by text-mining

Genes (1032):
GFAP, ENO2, CD34, NES, DES, SYP, CDH1, NEFH, KRT7, CD68, KRT8, NEFM, MBP, F8, KRT14, KRT5, B3GAT1, FN1, RBFOX3, KRT18, KRT20, MAP2, CALB2, NCAM1, MB,
TH, CDH2, VIM, HBA1, HBA2, FLG, CHGA, MYOG, GLUL, TP53, NGF, CALD1, MLANA, DSP, KRT86, MYOD1, PCNA, CALCA, PTPRC, KRT81, KRT19, KRT1, FGF2, NEFL, DNM2,
AIF1, S100B, IVL, KITLG, THY1, CRYAB, KRT10, INA, CALB1, CD44, AFP, WT1, EDA, KRT16, KRT17, LYZ, ZEB1, PGR, DCX, VCL, BDNF, TGFB1, TAC1, AQP4, PROM1,
KRT6A, FUT4, NGFR, PVALB, MAPT, CD99, CHAT, GAN, GJA1, GAP43, OLIG2, EWSR1, SYNM, ESR1, SOX2, GDNF, KRT9, ALPP, ALPG, MIB1, ALPL, KRT2, KRT13, ERBB2, PDGFRA,
TNC, EGFR, CNTF, SLC1A2, PTGER4, KIT, S100A4, VWF, ACTG1, TG, MMP2, JUP, MMP9, DMD, KRT6B, TTN, MAP4, RLBP1, ACTB, ACHE, S100A9, SST, RHO, SLC1A3, ALB,
ROM1, KRT4, CDK5, TPM1, LORICRIN, KRTAP11-1, MAG, TUBA1A, ZEB2, LMNA, ITGAM, GALC, CASP3, SOD2, TWIST1, IL1B, TNF, NTF3, NPY, KRT15, PAX6, FOS, PAX2, AKT1, NANOG,
IL6, STAT3, CNP, MYF5, TCHH, KLK3, CD24, HRAS, MKI67, MYOT, NKX2-1, MAP1B, DNTT, ALK, INS, FGF1, MUC1, ASCL1, TNNT2, TJP1, NEB, FABP7, HSPA4, KRT3, VEGFA,
TAGLN, SMTN, CCND1, ENO1, NPS, SRRM1, SNAI1, KRT31, TFE3, GAD2, IGF1, CLEC2A, MOG, PAX3, TAP1, VIP, ICAM1, SOX10, POMC, SYN1, MYH11, PIP, CDKN2A, KCNJ10, AR,
S100A6, HOXC13, PAX7, AMACR, ANKK1, SAG, PROS1, SMAD2, CSN1S1, HGFAC, HSPB1, MBTPS2, CD86, NPHS1, CAST, JUN, PDPN, KRT12, NOTCH1, CD79A, S100P, GJB6, CA2, SNAI2, BMP4,
APP, INHA, TRPV1, PKP1, MET, RCVRN, ACP3, SHH, PAX8, CDK4, NEUROD1, BFSP2, THBD, ELAVL3, GATA4, ABCG2, LGALS1, KRAS, NF1, OCLN, DSG1, NRAS, CAPN2, TF, CCL2,
CLDN7, IL1A, POU4F1, GLB1, SPP1, FSCN2, MCAM, DSG3, CD4, FOXO4, PDGFB, PPL, MUC6, ANO1, NPHS2, MRAP, KRT85, FSCN3, CDX2, PGM1, MUC5B, CD163, ISL1, NRCAM, PTGS2,
CALM2, CALM3, CLDN1, CALM1, LMNB1, GRP, MUC2, GSN, GAPDH, FUS, VCAM1, FSCN1, PDGFRB, SPARC, ACTA1, KRT35, SMAD3, EPCAM, PRPH2, SYNPO, TGM1, NDUFB11, HAVCR1, FLNC, APOE,
CA9, PHB1, MFGE8, TWIST2, GAD1, MPZ, CCN2, TBX1, SLC2A1, TTR, MDM2, ANXA1, NTF4, SMARCB1, KRT32, DSG2, GAST, NCAN, PTEN, BMP7, DBH, PDIA3, FGFR1, KRT72, KRT33A,
BMP2, FGF7, BMI1, SRC, LGALS3, CA4, KRT83, PLEC, PRDX1, LDB3, FLT1, KRT34, HSPD1, NOG, JAG1, PPY, RTN4, TSPO, RBP3, LTF, KRT71, ATF3, HIF1A, CTNNB1, FTH1,
VSX2, PRNP, MSLN, RICTOR, PMP22, PTPA, KRT75, TIMP1, TGFB2, EZR, DST, UPK3A, MMP1, ANXA2, GLI1, MTOR, HMOX1, GCG, NOS3, PDYN, GAL, CSH2, CSH1, LMNB2, HLA-C,
FOXN1, PLP1, CD5, MYF6, FTL, DSG4, GSTA1, UBC, SOX9, ODC1, PRDX2, PKM, SDF4, CALR, PADI2, VCAN, BAX, MTM1, COL17A1, BCL2, CXCL12, RPS27A, CRX, GSTA3, ACTC1,
GSTA4, PGK1, BGLAP, PTN, KERA, KRT74, GSTA2, PTPRO, PHYH, MMP3, TIMP2, UBB, CDH5, FLI1, PKP2, CTSD, SS18, AQP1, ITGB4, CNN1, TYR, SFN, TFRC, MNX1, ITGB1,
TUB, HSP90AA1, KLF4, SYNE3, EIF2AK3, TPI1, S100A1, GJC1, DSC2, DCAF6, PHF1, SERPINH1, LCN2, DSC3, NKX2-2, ACE, PXN, TP63, PLAU, REN, SERPINA1, DPYSL2, FLNA, RET, PPP1R12A,
CRYGS, ANXA5, AFM, CLDN5, NEUROG1, GSTP1, UTRN, EVPL, CD9, KRT39, LUM, EDN1, TNNI3, TUBB, BAG3, HLA-B, JAK2, PKLR, KRTAP8-1, CAT, NF2, SCEL, CLU, AKR1B1, TPM4,
HSPA8, ITGA6, KRT33B, MC1R, TERT, IDH1, SCN10A, B2M, NPPA, ILK, PSG9, KCNIP4, PDGFD, PSEN1, MYOM2, SNCG, FGFR2, TGFB3, NR3C1, CREB1, TGFBR2, CAV1, AGER, ARHGDIB, TGM2,
CSF2, CAPN1, PLIN2, SOX1, MMP14, S100A3, L1CAM, ADCYAP1, OGT, NEUROG2, EGR1, TAGLN2, MMP7, MAPK3, DNAH8, KDR, P2RX3, PRTN3, LEF1, POU4F2, PNMT, EMD, TUBG1, THBS1, IGF2,
PENK, SMAD4, HSD3B1, ID2, CDK1, PEBP1, CST3, RB1, CCK, SLC18A3, GOT2, CSRP3, STMN2, KRT25, CDH11, HES5, NDRG2, NOTCH2, SRMS, ITGA5, APOD, ANK1, ESAM, P4HB, EPHA4,
FOXC2, ANXA3, SLC6A4, ACTN4, S100A8, HAND2, ACAN, KRT76, BCHE, GRIK4, SPRR2A, COL7A1, TUBA1B, GRM5, MT3, MSI1, DCN, PDXK, MSX2, OLIG1, CXCR4, PROX1, DPP4, KRTAP6-1, BMP6,
MSN, CDKN1A, MYL2, MAPK8, DNAJB6, MEF2C, CLDN4, FGF5, MITF, SGCD, CTSB, AHSG, PRL, MDK, CCL3, GJA5, SLC17A7, MLXIPL, EBAG9, CXCL10, WNT1, PRDX6, FBLN2, KRT84, CLDN11,
SEBOX, EDNRA, PLG, MMD, PPIA, LALBA, TPH1, TLE1, GSK3B, MYH6, GJB1, CRYAA, PKP3, LMX1A, TARDBP, TSC2, GRN, PYCR1, NRL, PTPRU, POU5F1, CNTN6, PPARG, GMFB, NOTCH2NLA,
HMX2, MAOB, AGT, CNR1, RUNX2, NPM1, ETV6, MUC4, LAMB2, NTS, DAG1, BRCA1, PLAG1, HMGA2, TNFRSF8, PTCH1, BIRC5, MIP, NFIX, IDH2, ENTPD5, S100A2, CASP6, PLAT, BCS1L,
MAGEA4, SLC17A6, MTMR2, FOSL1, DPYSL3, CD38, PTPRZ1, KLK7, HNF4A, RPE65, PTPN22, CKAP2, RELN, GPX1, IGF1R, FSHR, ELANE, KRT37, MYCN, TCF4, CNN2, EDNRB, MIR21, CHRNA4, EDN2,
AXL, FGF10, PPP1R1B, MYH9, NID1, CENPV, ARHGEF28, MECOM, GRIA1, CAPN3, DDC, RAC1, HES1, TPM3, WIF1, MGMT, BYSL, APOA1, AK2, NEU2, LEP, BMP3, CORT, HSPA1A, OPN4,
RTN4R, SERPINE1, CDH6, CCR2, KRT40, KRTAP9-2, CD33, ID1, KLF10, TRNAU1AP, RAC3, CDH16, IL2, ESR2, TRIM2, TACR1, PTH, NEUROG3, WNT6, CDH22, PRX, FASLG, CFH, KRTAP1-4, KRT6C,
PDIA6, BFSP1, AVP, SPRR1B, CEND1, PMEL, EPHB3, AQP5, HGF, C3, MYLK, LATS1, UMOD, CLDN3, EEF1A1, GRK1, GPX5, SNAP25, FGF8, HPR, OSCAR, ABCA4, EFNA4, CDK2, GPX4,
SLC18A2, GLI2, KRTAP24-1, HP, ANGPT1, CA1, HLA-G, SIX6, LDHB, BEST1, IFNB1, TNS1, H3-3B, H3-3A, MYL3, CAV3, GRIN2A, AZGP1, STK33, TIMP3, SERPINB6, NOTCH3, GPC3, MTDH, NDUFA12,
IGHV3-21, TGM5, CDO1, IARS1, FABP3, KLF17, PNPLA6, CFL1, AMH, AIPL1, MIRLET7D, CSPG4, GRIN2B, SNCB, PRCC, NTRK1, CNTFR, HNRNPA2B1, ZYX, KRT77, NDRG4, DYSF, UCHL1, CRP, CSN2,
ERBB3, ASMT, PTMS, HSPA9, MYC, C1QB, PLS1, KRT38, NOTCH4, TRIM16, H3-7, LPAR6, OSM, RARB, WNT5A, AMELX, HBEGF, MIF, GATA3, HTR1A, STAT1, EIF6, SLC1A1, IGFBP1, TUBA1C,
KNG1, IL1RN, ZHX2, PNN, TLR4, MT2A, PADI4, GDF6, CXCL8, AMELY, CDKN1B, CEACAM6, VCP, HLA-A, CRNN, BCL2L1, EFNB3, CTSS, KLF8, GUCA1A, ALX4, GNRH1, NAPSA, SPARCL1, GPI,
TRIP12, GRIN2D, ACTA2, SGCA, PAX1, SSX1, PDE5A, MYL12B, CASP14, PADI1, NUMA1, EN1, KRTAP1-1, MMP13, IL10, NRN1, EPOR, SIX3, LAP3, RNASEH2A, HLA-E, RPTN, HNRNPK, ASPSCR1, YWHAQ,
CA12, MAPK14, CNTN2, CCR4, ALDH1L1, ARHGDIA, MIR130B, SCGB1A1, GJB2, IFNA1, COL1A2, ELP1, CFL2, CCND2, PARP1, STX1A, DSPP, DECR1, LGR5, FGFR4, SLC4A1AP, BCAN, SDC1, SECTM1, CDC42,
PDE6B, OTX1, MSTN, TFPI2, NR2E3, ENG, PKN1, MPO, TPM2, MUCL1, COX5A, GGT1, HOXA2, DCTN1, TXN, SNAP23, ANXA4, P2RY2, SOX17, GJD2, RPS6KB1, PDSS1, PNPO, KRT23, OCM2,
BHLHE23, CTSK, SMAD7, GDI2, FZD9, FOXQ1, CAMK2G, GDF3, AREG, OGN, FLT4, MAML2, CAPNS1, LIFR, LONP1, MME, HNRNPDL, DKK1, PITX3, MYL6, PGF, PPP2CA, NUB1, MGAM, NOS1,
LBR, RARG, OSBP2, AKR1A1, TMEM245, GRM2, LAMC2, PTHLH, ADORA1, CD200, PRKAR1A, RDX, NFIC, FKTN, EEF1A1P6, FOXD3, KIF5A, MARCHF7, RGMA, SPRED1, CAMK2A, HCN4, HCN1, PHOX2A, SLC25A12,
DLX2, EGR2, DCAF8, ABHD17A, TRGJP2, ABHD17AP1, P2RX2, GSK3A, KIF1B, SMN2, SCN8A, HSPA12A, NPY1R, CXCL13, NECAB1, GLG1, SBF2, SLC16A12, NRBP2, PPP2R2C, OPN1SW, SCN3A, AGAP2, NAV2, NMNAT1,
AANAT, GDAP1, CHI3L1, ITGAD, CDC37L1, CDK5R1, SALL3, GRIA3, HSPB8, TRPM8, GNS, SMN1, PRKAR1B, PNOC, HCN3, NSMCE3, P2RX1, BTG4, SNCAIP, MAGEH1, H1-0, SETX, CADM3, NT5C1A, DCTN5,
ASIC3, SNPH, DBN1, TEF, PTPRS, YWHAB, TPPP3
